Relations of Homo sapiens SYNGR1 in curated interaction databases, through Pathway Commons

SYNGR1 interacts with ACAD9 (BioGRID) [PMID 33961781]; ADGRE5 (BioGRID) [PMID 33961781]; ADORA2A (IntAct/BioGRID) [PMID 32296183]; ALG3 (BioGRID) [PMID 33961781]; ANO6 (BioGRID) [PMID 33961781]; APOB (BioGRID) [PMID 33961781]; AQP6 (IntAct/BioGRID) [PMID 32296183]; ATP13A1 (BioGRID) [PMID 33961781]; ATP1A3 (BioGRID) [PMID 33961781]; ATP2B1 (BioGRID) [PMID 33961781]; ATP2B2 (BioGRID) [PMID 33961781]; B3GAT3 (BioGRID) [PMID 33961781]; CCNF (BioGRID) [PMID 36114006]; CERS6 (BioGRID) [PMID 33961781]; CFTR (IntAct) [PMID 36012204]; CLPTM1L (BioGRID) [PMID 33961781]; CMTM5 (BioGRID) [PMID 33961781]; CMTM6 (BioGRID) [PMID 33961781]; CRACR2A (BioGRID) [PMID 33961781]; CREB3 (IntAct/BioGRID) [PMID 21516116, 25910212, 31515488]; CREB3L1 (IntAct/BioGRID) [PMID 32296183]; DHCR24 (BioGRID) [PMID 33961781]; DNAJC11 (BioGRID) [PMID 33961781]; DUSP22 (BioGRID) [PMID 27432908]; EBP (IntAct/BioGRID) [PMID 32296183].
SYNGR1 interacts with ECSIT (BioGRID) [PMID 33961781]; EHHADH (IntAct) [PMID 32296183]; EMC7 (BioGRID) [PMID 33961781]; ERGIC2 (BioGRID) [PMID 33961781]; ERGIC3 (IntAct/BioGRID) [PMID 32296183, 33961781]; FAM209A (IntAct/BioGRID) [PMID 32296183]; FATE1 (IntAct/BioGRID) [PMID 25416956, 25910212, 32296183]; GHITM (BioGRID) [PMID 33961781]; GOLGA5 (BioGRID) [PMID 33961781]; GPAA1 (BioGRID) [PMID 33961781]; GPR42 (IntAct/BioGRID) [PMID 32296183]; GPRC5C (BioGRID) [PMID 33961781]; HAS3 (IntAct/BioGRID) [PMID 32296183]; HMOX2 (BioGRID) [PMID 26186194]; LEMD3 (BioGRID) [PMID 33961781]; LEPROT (IntAct/BioGRID) [PMID 32296183]; LMNA (BioGRID) [PMID 24623722]; MAOB (BioGRID) [PMID 33961781]; MAPT (IntAct) [PMID 32812023]; MPDU1 (BioGRID) [PMID 33961781]; MSMO1 (BioGRID) [PMID 33961781]; MTERF3 (IntAct/BioGRID) [PMID 32296183]; MTMR4 (BioGRID) [PMID 33961781]; MYG1 (IntAct/BioGRID) [PMID 32296183]; NDRG4 (IntAct/BioGRID) [PMID 32296183].
SYNGR1 interacts with NDUFAF1 (BioGRID) [PMID 33961781]; ORC4 (BioGRID) [PMID 33961781]; PCNX3 (BioGRID) [PMID 33961781]; PIGO (BioGRID) [PMID 33961781]; PIGU (BioGRID) [PMID 33961781]; PLEKHB2 (IntAct/BioGRID) [PMID 32296183]; PLIN3 (IntAct/BioGRID) [PMID 32296183]; PNKP (IntAct/BioGRID) [PMID 32296183]; POTEI (BioGRID) [PMID 33961781]; PSEN1 (BioGRID) [PMID 33961781]; PTRH2 (BioGRID) [PMID 33961781]; RABL3 (BioGRID) [PMID 33961781]; RER1 (BioGRID) [PMID 33961781]; RETREG3 (IntAct/BioGRID) [PMID 32296183]; RGP1 (BioGRID) [PMID 33961781]; RIC1 (BioGRID) [PMID 33961781]; RUSF1 (BioGRID) [PMID 33961781]; SCAMP2 (BioGRID) [PMID 33961781]; SCAMP3 (BioGRID) [PMID 33961781]; SDCBP (IntAct/BioGRID) [PMID 32296183]; SLC10A6 (IntAct/BioGRID) [PMID 32296183]; SLC16A2 (BioGRID) [PMID 32296183]; SLC20A1 (BioGRID) [PMID 33961781]; SLC38A10 (BioGRID) [PMID 33961781]; SLC43A3 (BioGRID) [PMID 33961781].
SYNGR1 interacts with SLC7A1 (BioGRID) [PMID 33961781]; SNX1 (IntAct/BioGRID) [PMID 32296183]; SPAG9 (BioGRID) [PMID 33961781]; SPG21 (IntAct/BioGRID) [PMID 32296183]; SPNS1 (BioGRID) [PMID 33961781]; SPNS3 (IntAct/BioGRID) [PMID 32296183]; SURF4 (BioGRID) [PMID 33961781]; SYNGR2 (BioGRID) [PMID 33961781]; SYNJ2BP (BioGRID) [PMID 33961781]; TBRG4 (BioGRID) [PMID 33961781]; TMBIM6 (BioGRID) [PMID 33961781]; TMCO1 (BioGRID) [PMID 33961781]; TMEM14B (IntAct/BioGRID) [PMID 32296183]; TMEM31 (BioGRID) [PMID 32296183]; TMEM45B (IntAct/BioGRID) [PMID 32296183]; TMEM80 (IntAct/BioGRID) [PMID 32296183]; TMEM87A (BioGRID) [PMID 33961781]; TNPO2 (BioGRID) [PMID 33961781]; UBE2S (BioGRID) [PMID 33961781]; UNC93A (IntAct/BioGRID) [PMID 32296183]; UNC93B1 (BioGRID) [PMID 33961781]; WFS1 (BioGRID) [PMID 33961781]; YES1 (BioGRID) [PMID 33961781]; YIPF3 (IntAct/BioGRID) [PMID 28514442, 33961781]; ZDHHC13 (BioGRID) [PMID 33961781].